Organism: Candida tropicalis MYA-3404
Source: Gene Ontology annotations
Aspect: biological process
Evidence codes: IEA electronic annotation

Genes annotated directly (1):
- DUR1,2: acts upstream of or within, IEA

GO term: urea catabolic process
The chemical reactions and pathways resulting in the breakdown of urea, the water soluble compound O=C-(NH2)2.
Identifier: GO:0043419
Synonyms: urea breakdown; urea catabolism; urea decomposition; urea degradation
Parent terms: is a urea metabolic process; is a small molecule catabolic process
